# bleomycin

Organism: Homo sapiens
Source: Harmonizome dataset GeneRIF Biological Term Annotations
Set type: biological term
Association: gene-biological term associations from literature-supported statements describing functions of genes
Measurement: association by literature curation

A glycopeptide antibiotic produced by the bacterium Streptomyces verticillus. The term, 'bleomycin' refers to a family of structurally related compounds. When used as an anti-cancer agent, the chemotherapeutical forms are primarily bleomycin A2 and B2. (Chemical Entities of Biological Interest Ontology, CHEBI_22907)

Genes (18):
SFTPA1 BAK1 HBB CDKN1A TGFB1 SMAD7 BLMH BRD2 BRD4 APCS SMAD3 CTSZ ATM H1-2 MTOR TP53 HTT CHEK1
